microRNA: mmu-miR-3966
Species: Mus musculus
Database: DIANA-TarBase v9

Targets supported by HITS-CLIP (2):
Ago1 Hipk1
